sphingosine-1-phosphate phosphatase activity (GO:0042392)
Homo sapiens, miEAA, GO Annotations indirect mature

microRNAs (122):
- hsa-miR-1-3p
- hsa-miR-122-3p
- hsa-miR-1225-3p
- hsa-miR-1233-3p
- hsa-miR-124-3p
- hsa-miR-1247-3p
- hsa-miR-1270
- hsa-miR-1277-5p
- hsa-miR-128-3p
- hsa-miR-1295b-3p
- hsa-miR-1304-3p
- hsa-miR-1307-3p
- hsa-miR-138-2-3p
- hsa-miR-150-5p
- hsa-miR-15a-5p
- hsa-miR-15b-5p
- hsa-miR-16-5p
- hsa-miR-181a-5p
- hsa-miR-181b-5p
- hsa-miR-181c-5p
- hsa-miR-181d-3p
- hsa-miR-181d-5p
- hsa-miR-1827
- hsa-miR-184
- hsa-miR-185-5p
- hsa-miR-190a-3p
- hsa-miR-1910-3p
- hsa-miR-192-5p
- hsa-miR-195-5p
- hsa-miR-1976
- hsa-miR-198
- hsa-miR-21-5p
- hsa-miR-215-5p
- hsa-miR-2276-3p
- hsa-miR-2278
- hsa-miR-26b-5p
- hsa-miR-31-5p
- hsa-miR-3120-5p
- hsa-miR-3160-3p
- hsa-miR-3162-3p
- hsa-miR-3163
- hsa-miR-3199
- hsa-miR-32-5p
- hsa-miR-335-5p
- hsa-miR-340-3p
- hsa-miR-34a-5p
- hsa-miR-3612
- hsa-miR-365a-5p
- hsa-miR-365b-5p
- hsa-miR-3662
- hsa-miR-3940-3p
- hsa-miR-410-3p
- hsa-miR-424-5p
- hsa-miR-4262
- hsa-miR-4269
- hsa-miR-4279
- hsa-miR-4284
- hsa-miR-4306
- hsa-miR-4446-5p
- hsa-miR-4487
- hsa-miR-4502
- hsa-miR-4511
- hsa-miR-4514
- hsa-miR-451b
- hsa-miR-4531
- hsa-miR-455-3p
- hsa-miR-4638-5p
- hsa-miR-4644
- hsa-miR-4692
- hsa-miR-4722-3p
- hsa-miR-4722-5p
- hsa-miR-4742-5p
- hsa-miR-4755-5p
- hsa-miR-4768-5p
- hsa-miR-497-5p
- hsa-miR-5006-3p
- hsa-miR-5011-5p
- hsa-miR-5186
- hsa-miR-5192
- hsa-miR-526b-5p
- hsa-miR-550b-2-5p
- hsa-miR-558
- hsa-miR-5584-3p
- hsa-miR-562
- hsa-miR-5697
- hsa-miR-572
- hsa-miR-620
- hsa-miR-625-3p
- hsa-miR-6499-3p
- hsa-miR-650
- hsa-miR-6511a-5p
- hsa-miR-6516-5p
- hsa-miR-6715b-5p
- hsa-miR-6727-3p
- hsa-miR-6741-3p
- hsa-miR-6747-3p
- hsa-miR-6778-3p
- hsa-miR-6789-3p
- hsa-miR-6807-5p
- hsa-miR-6808-5p
- hsa-miR-6809-3p
- hsa-miR-6814-5p
- hsa-miR-6817-3p
- hsa-miR-6827-3p
- hsa-miR-6833-3p
- hsa-miR-6838-5p
- hsa-miR-6845-3p
- hsa-miR-6873-3p
- hsa-miR-6883-3p
- hsa-miR-6887-3p
- hsa-miR-6890-3p
- hsa-miR-6893-5p
- hsa-miR-6894-5p
- hsa-miR-7-5p
- hsa-miR-7110-3p
- hsa-miR-8052
- hsa-miR-9-5p
- hsa-miR-92a-3p
- hsa-miR-92b-3p
- hsa-miR-940
- hsa-miR-98-5p
- hsa-miR-99a-5p
